ICD10:K4
Homo sapiens, DISEASES (Jensen lab), knowledge channel; confidence from 1 to 5

Genes annotated directly (2):
- ZFPM2 (zinc finger protein, FOG family member 2): confidence 5, MedlinePlus
- GATA4 (GATA binding protein 4): confidence 5, MedlinePlus
